Organism: Schizosaccharomyces pombe
Source: Gene Ontology annotations
Aspect: molecular function
Evidence codes: IBA biological aspect of ancestor; IDA direct assay; IEA electronic annotation; IMP mutant phenotype; ISS sequence or structural similarity

Genes annotated directly (4):
- cut7: enables, IDA PMID:27834216
- dhc1: enables, IMP PMID:25869666; IEA; IBA
- klp2: enables, IMP PMID:16002618; IDA (part of microtubule bundle formation) PMID:19430466; IMP PMID:25869666; IEA; 1 more
- pkl1: enables, IDA PMID:18984586; IMP (has input msd1; has input wdr8; part of microtubule anchoring at mitotic spindle pole body) PMID:25987607; IMP (has input msd1; has input wdr8; part of protein transport along microtubule to mitotic spindle pole body) PMID:25987607

GO term: minus-end-directed microtubule motor activity
A motor activity that generates movement along a microtubule toward the minus end, driven by ATP hydrolysis.
Identifier: GO:0008569
Synonyms: ATP-dependent microtubule motor activity, minus-end-directed; ATP-dependent minus-end-directed microtubule motor activity; microtubule motor activity, minus-end-directed; minus-end-directed ATP-dependent microtubule motor activity
Parent terms: is a microtubule motor activity
